Set: TG(18:3(6Z,9Z,12Z)/o-18:0/22:6(4Z,7Z,10Z,13Z,16Z,19Z))
Species: Homo sapiens
Database: Harmonizome dataset HMDB Metabolites of Enzymes
Link: http://www.hmdb.ca/metabolites/HMDB53263
Set type: metabolite
Association: protein-metabolite associations by manual literature curation
Measurement: association by literature curation

Genes (34):
- APOE (apolipoprotein E)
- CEL (carboxyl ester lipase)
- DGAT2 (diacylglycerol O-acyltransferase 2)
- APOB (apolipoprotein B)
- PLB1 (phospholipase B1)
- MTTP (microsomal triglyceride transfer protein)
- PNPLA4 (patatin like domain 4, phospholipase and triacylglycerol lipase)
- MOGAT1 (monoacylglycerol O-acyltransferase 1)
- PNLIP (pancreatic lipase)
- LPL (lipoprotein lipase)
- LIPA (lipase A, lysosomal acid type)
- SLC27A1 (solute carrier family 27 member 1)
- LIPE (lipase E, hormone sensitive type)
- CPT1B (carnitine palmitoyltransferase 1B)
- LIPC (lipase C, hepatic type)
- DGAT1 (diacylglycerol O-acyltransferase 1)
- CETP (cholesteryl ester transfer protein)
- MGLL (monoglyceride lipase)
- PNLIPRP2 (pancreatic lipase related protein 2 (gene/pseudogene))
- LIPF (lipase F, gastric type)
- P4HB (prolyl 4-hydroxylase subunit beta)
- APOA4 (apolipoprotein A4)
- MOGAT3 (monoacylglycerol O-acyltransferase 3)
- APOA1 (apolipoprotein A1)
- PNLIPRP1 (pancreatic lipase related protein 1)
- CPT1A (carnitine palmitoyltransferase 1A)
- PNPLA3 (patatin like domain 3, 1-acylglycerol-3-phosphate O-acyltransferase)
- MOGAT2 (monoacylglycerol O-acyltransferase 2)
- CD36 (CD36 molecule (CD36 blood group))
- CES1 (carboxylesterase 1)
- CPT2 (carnitine palmitoyltransferase 2)
- APOC3 (apolipoprotein C3)
- LIPG (lipase G, endothelial type)
- APOA5 (apolipoprotein A5)
